# POU4F2 (POU class 4 homeobox 2)

Organism: Homo sapiens
Source: ChEA3, GTEx co-expression library
Content: the 300 genes whose expression follows the factor's most closely across GTEx samples

Co-expressed genes (300):
LINC00210, LINC01795, LINC01804, MRGPRE, LINC01538, SLC17A6, POM121L2, LINC02368, C1orf94, TMPRSS12, LINC00837, ADAM2, TKTL2, WDR87, EFCAB5, FAM225A, DNAAF8, USP29, KRT18P55, RAB11FIP5, HSF5, CCDC136, LINC01019, KIF4B, POU5F2,
NUP210L, ADAM30, KDM4D, TMEM225B, PRPS1L1, AGBL5, LINC01206, ACRBP, EXD1, SLC9B1, FAM225B, MARCHF11, TERB2, CATSPERE, RBMXL2, LINC00905, ZPBP2, HDGFL1, DMRTB1, SPATA22, ZMYND10, NEFM, SPINK2, C9orf57, REXO5,
MGAT4D, DNAH8, CCDC42, SLCO6A1, SHCBP1L, CATSPERG, PIWIL1, MROH2B, CATSPERD, MORC2-AS1, ZPBP, GRK4, TDRD5, LRWD1, GPR137, LDHC, LINC02901, FAM186B, ADAM18, MYADML, PABPC3, HORMAD2, TBL2, POM121L12, BOLL,
YBX2, BRDT, IL13, MCHR2-AS1, STKLD1, GJA8, CFAP184, GLB1L, GLIPR1L2, SLC25A31, TBPL1, TUBA3C, PHF7, SPDYA, RSPH6A, CCDC87, DRC10, PPP3R2, SAYSD1, ACR, EID3, LEF1-AS1, RNF113B, PFN4, DDX4,
IZUMO4, PSMA8, CCDC62, TESMIN, STK31, C1orf167, BIRC8, ROPN1, C16orf95, C9orf43, PDHA2, CCDC157, KCTD19, LDHAL6B, TTLL5, SPATA16, DRC5, MAEL, SPATA8, SEPTIN12, ANKRD30BL, TTC21A, CAPN11, CFAP206, CCDC158,
TCAM1P, PAPOLB, PRKACG, RBM46, LINC00879, CMTM2, RPL10L, DRC7, MYCBPAP, PPM1G, COX7B2, LRRIQ3, ATP8B3, RNF32, SLC6A16, OPN5, LINC02318, CCDC83, SYCE3, CETN1, PPP1R2B, TPD52L3, KRABD1, CT62, CFAP53,
RNF126P1, FRG2KP, DYDC1, DNAJC5G, LINC01015, TCP10L3, SIGLECL1, SPATA4, HSF2BP, C1orf56, ERICH6, TTLL13, C22orf23, DSCR8, LINC01486, LINC00661, ZFAND4, WDR62, FAM228A, MEIOC, CCNA1, FKBP6, AXDND1, RNF17, TTC29,
ADAM32, CRACD, SOX30, CATSPERT, ZC2HC1C, GKAP1, FAM170A, SRRM2-AS1, RUVBL2, REC114, LINC01815, MARCHF10, CCDC110, AURKC, ODAD4, MOV10L1, DYNLRB2, BOD1L2, LRRC36, LINC01872, PCYT2, SPATA17, ZNF541, ABHD1, KIF9,
NDUFAF3, TEX14, CHCT1, CATSPERZ, ANKRD7, TRIM36, TSGA10, IQUB, SPESP1, PIH1D2, SPA17, GGA1, TSACC, GK2, ABCA17P, LRRC27, LINC02475, LINC01191, COX8C, SPATA33, LINC01016, SYNGR4, PKDREJ, DNM1P46, ROPN1B,
UBE2L5, ADAD2, SAMD15, TUBB4B, ODF2, ODF4, LCA5L, CCT6B, C5orf47, TERB1, MRGBP, C16orf90, MIR663AHG, GTSF1, NOS2P3, TEX30, PCSK4, RPL39L, SCAND3, IFT122, COX6B2, LINC00567, RPGRIP1, HCRTR2, LINC01606,
RBAKDN, LRRC73, ROPN1L, UBE2U, TCP11, TCP10L, TULP2, CALR3, CETN3, CCDC38, TPTE2, SYCE1, REDIC1, PDZD9, POTEC, PHKG2, ADAM29, SPACA1, LINC00301, DAW1, LIN28B, GGN, ADAD1, RIBC2, DBIL5P,
KLHL10, C16orf96, COIL, TMEM202, MAJIN, UBE2E2-DT, TCP10L2, STPG1, DDX25, BSN-DT, DEUP1, CXADRP3, LINC00654, DUSP15, SLC25A3P1, HENMT1, LINC00930, FAM229B, EFCAB6, LIAT1, LINC01838, PGK2, FTMT, MORC1, AKAP3
